Organism: Rattus norvegicus
Source: Rat Genome Database disease ontology annotations
Evidence codes: ISO sequence orthology

Genes annotated directly (6):
- Adgrg1 (adhesion G protein-coupled receptor G1): ISO from OMIM; ISO from ClinVar PMID:15044805
- Ccnd2 (cyclin D2): ISO from CTD PMID:29642246
- Ddx23 (DEAD-box helicase 23): ISO from ClinVar PMID:25741868
- Nus1 (NUS1 dehydrodolichyl diphosphate synthase subunit): ISO from ClinVar PMID:25741868
- Scn3a (sodium voltage-gated channel alpha subunit 3): ISO from ClinVar PMID:25741868
- Tuba1a (tubulin, alpha 1A): ISO from ClinVar PMID:25741868

Further genes annotated to more specific terms (1):
- Pi4ka (phosphatidylinositol 4-kinase alpha)

Disease: complex cortical dysplasia with other brain malformations 14B
A complex cortical dysplasia with other brain malformations that is characterized by strikingly restricted polymicrogyria limited to the cortex surrounding the Sylvian fissure and that has material basis in homozygous deletion of one 15-bp tandem repeat in a regulatory region of exon 1m of the ADGRG1 gene on chromosome 16q21.
Identifier: DOID:0080924
Synonyms: bilateral perisylvian polymicrogyria; bilateral perisylvian polymicrogyria with autosomal recessive inheritance; BPP; BPPR; BPPX; CBPS
Parent terms: is a autosomal recessive disease; is a polymicrogyria; is a complex cortical dysplasia with other brain malformations; is a intellectual disability; is a syndrome; is a Multiple Abnormalities
Child terms with annotated genes: POLYMICROGYRIA, PERISYLVIAN, WITH CEREBELLAR HYPOPLASIA AND ARTHROGRYPOSIS (1)
